Disease: breast fibroadenoma
Species: Rattus norvegicus
Database: Alliance of Genome Resources disease annotations
Description: A breast benign neoplasm comprised of fibrous and glandoular tissues located in breast.
Identifier: DOID:1618
Synonyms: cellular fibroadenoma; complex fibroadenoma of breast; fibroadenoma of breast; juvenile fibroadenoma; juvenile fibroadenoma of breast
Parent terms: is a breast benign neoplasm; is a Fibroadenoma
Evidence codes: IEA electronic annotation

Associated genes (2):
- Wnt7b (Wnt family member 7B): marker via orthology, IEA based on WNT7B (Hsa)
- Prlr (prolactin receptor): implicated via orthology, IEA based on PRLR (Hsa)
